microRNA set: MYLK3
Species: Homo sapiens
Database: miEAA, miRTarBase mature

microRNAs (102):
- hsa-miR-106a-5p
- hsa-miR-106b-5p
- hsa-miR-1304-3p
- hsa-miR-147a
- hsa-miR-150-5p
- hsa-miR-17-5p
- hsa-miR-186-3p
- hsa-miR-190a-3p
- hsa-miR-196a-3p
- hsa-miR-20a-5p
- hsa-miR-20b-5p
- hsa-miR-2116-3p
- hsa-miR-212-5p
- hsa-miR-221-5p
- hsa-miR-223-5p
- hsa-miR-302a-3p
- hsa-miR-302b-3p
- hsa-miR-302c-3p
- hsa-miR-302d-3p
- hsa-miR-302e
- hsa-miR-3128
- hsa-miR-329-3p
- hsa-miR-362-3p
- hsa-miR-3650
- hsa-miR-3672
- hsa-miR-3679-3p
- hsa-miR-3689d
- hsa-miR-372-3p
- hsa-miR-373-3p
- hsa-miR-377-5p
- hsa-miR-4252
- hsa-miR-4257
- hsa-miR-455-3p
- hsa-miR-4695-3p
- hsa-miR-4705
- hsa-miR-4713-5p
- hsa-miR-4731-5p
- hsa-miR-4757-5p
- hsa-miR-4772-3p
- hsa-miR-4793-3p
- hsa-miR-4797-5p
- hsa-miR-5003-3p
- hsa-miR-500b-3p
- hsa-miR-5010-3p
- hsa-miR-5011-5p
- hsa-miR-508-5p
- hsa-miR-5089-5p
- hsa-miR-512-3p
- hsa-miR-519d-3p
- hsa-miR-520a-3p
- hsa-miR-520b-3p
- hsa-miR-520c-3p
- hsa-miR-520d-3p
- hsa-miR-520e-3p
- hsa-miR-520g-3p
- hsa-miR-520h
- hsa-miR-526b-3p
- hsa-miR-532-3p
- hsa-miR-5580-3p
- hsa-miR-5586-3p
- hsa-miR-5589-5p
- hsa-miR-5683
- hsa-miR-574-5p
- hsa-miR-576-3p
- hsa-miR-6086
- hsa-miR-619-5p
- hsa-miR-6499-3p
- hsa-miR-6504-3p
- hsa-miR-6506-5p
- hsa-miR-6512-3p
- hsa-miR-6516-5p
- hsa-miR-660-3p
- hsa-miR-6720-5p
- hsa-miR-6736-3p
- hsa-miR-6744-3p
- hsa-miR-6747-3p
- hsa-miR-6752-3p
- hsa-miR-6778-3p
- hsa-miR-6787-3p
- hsa-miR-6791-3p
- hsa-miR-6793-3p
- hsa-miR-6801-3p
- hsa-miR-6807-5p
- hsa-miR-6810-3p
- hsa-miR-6813-3p
- hsa-miR-6818-5p
- hsa-miR-6829-3p
- hsa-miR-6836-3p
- hsa-miR-6849-3p
- hsa-miR-6864-3p
- hsa-miR-6867-5p
- hsa-miR-6878-3p
- hsa-miR-6890-3p
- hsa-miR-6892-3p
- hsa-miR-759
- hsa-miR-766-3p
- hsa-miR-7703
- hsa-miR-8068
- hsa-miR-8073
- hsa-miR-873-3p
- hsa-miR-93-5p
- hsa-miR-98-5p
